Organism: Homo sapiens
Source: Enrichr library Rummagene kinases
Set type: gene sets mined from supplementary tables of open-access papers
Resource: https://rummagene.com/

Genes (26):
- BDNF (brain derived neurotrophic factor)
- CACNA2D3 (calcium voltage-gated channel auxiliary subunit alpha2delta 3)
- CSF1R (colony stimulating factor 1 receptor)
- DUSP1 (dual specificity phosphatase 1)
- DUSP2 (dual specificity phosphatase 2)
- EFNA2 (ephrin A2)
- F2R (coagulation factor II thrombin receptor)
- FGFR3 (fibroblast growth factor receptor 3)
- FOS (Fos proto-oncogene, AP-1 transcription factor subunit)
- HGF (hepatocyte growth factor)
- HSPA1A (heat shock protein family A (Hsp70) member 1A)
- HSPA2 (heat shock protein family A (Hsp70) member 2)
- IL1B (interleukin 1 beta)
- IL1R1 (interleukin 1 receptor type 1)
- ITGB5 (integrin subunit beta 5)
- JAK3 (Janus kinase 3)
- JUN (Jun proto-oncogene, AP-1 transcription factor subunit)
- MAP3K12 (mitogen-activated protein kinase kinase kinase 12)
- MAPK11 (mitogen-activated protein kinase 11)
- MEF2C (myocyte enhancer factor 2C)
- PDGFA (platelet derived growth factor subunit A)
- PDGFD (platelet derived growth factor D)
- PRL (prolactin)
- PTK2 (protein tyrosine kinase 2)
- TGFB3 (transforming growth factor beta 3)
- TNF (tumor necrosis factor)

Gene set: PMC10300303-BLOODA ADV-2022-008762-mmc1.pdf-303-FGFR1 FGFR1
Study: PMC10300303
